microRNA set: endocytic vesicle lumen (GO:0071682)
Species: Homo sapiens
Database: miEAA, GO Annotations indirect mature

microRNAs (354):
hsa-miR-6130, hsa-miR-1909-3p, hsa-miR-34a-5p, hsa-miR-181d-5p, hsa-miR-6129, hsa-miR-181d-3p, hsa-miR-6849-3p, hsa-miR-204-5p, hsa-miR-6876-5p, hsa-miR-4779, hsa-miR-6824-5p, hsa-miR-3646, hsa-miR-25-3p, hsa-miR-5681a, hsa-miR-548i, hsa-miR-4488, hsa-miR-377-5p, hsa-miR-92a-3p, hsa-miR-148a-3p, hsa-miR-5194, hsa-miR-4478, hsa-miR-152-3p, hsa-miR-433-5p, hsa-miR-130b-3p, hsa-miR-1278,
hsa-miR-4763-3p, hsa-miR-335-5p, hsa-miR-4649-3p, hsa-miR-6739-5p, hsa-miR-3674, hsa-miR-4716-3p, hsa-miR-6838-3p, hsa-miR-92a-2-5p, hsa-miR-500b-5p, hsa-miR-6738-5p, hsa-miR-10a-5p, hsa-miR-374a-3p, hsa-miR-7855-5p, hsa-miR-5698, hsa-miR-4651, hsa-miR-6760-5p, hsa-miR-6859-5p, hsa-miR-2278, hsa-miR-15a-5p, hsa-miR-6798-5p, hsa-miR-297, hsa-miR-128-3p, hsa-miR-615-3p, hsa-miR-30a-5p, hsa-miR-29a-5p,
hsa-miR-6862-3p, hsa-miR-4740-3p, hsa-miR-324-3p, hsa-miR-7-2-3p, hsa-miR-206, hsa-miR-495-3p, hsa-miR-423-3p, hsa-miR-548c-5p, hsa-miR-484, hsa-miR-500b-3p, hsa-miR-5010-5p, hsa-miR-4534, hsa-miR-1910-5p, hsa-miR-548o-5p, hsa-miR-4677-3p, hsa-miR-6716-3p, hsa-miR-7151-5p, hsa-miR-4441, hsa-miR-199a-5p, hsa-miR-4518, hsa-miR-6732-5p, hsa-miR-6766-5p, hsa-miR-7110-5p, hsa-miR-1827, hsa-miR-3916,
hsa-miR-548ae-5p, hsa-miR-6783-5p, hsa-miR-3928-3p, hsa-miR-4710, hsa-miR-433-3p, hsa-miR-3123, hsa-miR-4294, hsa-miR-23a-3p, hsa-miR-4701-3p, hsa-miR-1225-3p, hsa-miR-548b-5p, hsa-miR-4679, hsa-miR-548ad-5p, hsa-miR-6132, hsa-miR-30c-5p, hsa-miR-6889-5p, hsa-miR-1910-3p, hsa-miR-6789-5p, hsa-miR-4516, hsa-miR-135b-5p, hsa-miR-3148, hsa-miR-342-3p, hsa-miR-1275, hsa-miR-1305, hsa-miR-548as-5p,
hsa-miR-6836-5p, hsa-miR-7111-5p, hsa-miR-6785-5p, hsa-miR-302f, hsa-miR-625-5p, hsa-miR-3943, hsa-miR-1-3p, hsa-miR-203a-3p, hsa-miR-1253, hsa-miR-627-3p, hsa-miR-5197-3p, hsa-miR-885-5p, hsa-miR-3202, hsa-miR-1296-5p, hsa-miR-34c-5p, hsa-miR-5688, hsa-miR-1252-3p, hsa-miR-4262, hsa-miR-485-5p, hsa-miR-4747-5p, hsa-miR-371a-5p, hsa-miR-548y, hsa-miR-613, hsa-miR-548w, hsa-miR-3116,
hsa-miR-455-3p, hsa-miR-6127, hsa-miR-219b-3p, hsa-miR-320a-3p, hsa-miR-412-3p, hsa-miR-15b-5p, hsa-miR-6124, hsa-miR-4706, hsa-miR-192-5p, hsa-miR-637, hsa-miR-149-3p, hsa-miR-6733-5p, hsa-miR-512-5p, hsa-miR-548ab, hsa-miR-6798-3p, hsa-miR-425-5p, hsa-miR-6769a-5p, hsa-miR-548k, hsa-miR-4450, hsa-miR-30e-5p, hsa-miR-548h-5p, hsa-miR-3198, hsa-miR-6777-5p, hsa-miR-501-5p, hsa-miR-2115-3p,
hsa-miR-93-3p, hsa-miR-4447, hsa-miR-939-3p, hsa-miR-6753-5p, hsa-miR-124-3p, hsa-miR-29b-3p, hsa-miR-548ay-5p, hsa-miR-1908-5p, hsa-miR-548am-5p, hsa-miR-6794-5p, hsa-miR-766-3p, hsa-miR-1289, hsa-miR-4468, hsa-miR-16-5p, hsa-miR-6771-3p, hsa-miR-665, hsa-miR-4270, hsa-miR-497-3p, hsa-miR-375-3p, hsa-miR-1323, hsa-miR-6787-5p, hsa-miR-3153, hsa-miR-6756-5p, hsa-miR-3125, hsa-miR-5192,
hsa-miR-3662, hsa-miR-4433a-3p, hsa-miR-3919, hsa-miR-200c-5p, hsa-miR-6721-5p, hsa-miR-6731-5p, hsa-miR-17-5p, hsa-miR-6722-3p, hsa-miR-199a-3p, hsa-miR-663a, hsa-miR-600, hsa-miR-3663-3p, hsa-miR-3929, hsa-miR-6847-5p, hsa-miR-4476, hsa-miR-548au-5p, hsa-miR-548d-5p, hsa-miR-122-5p, hsa-miR-548aq-5p, hsa-miR-222-3p, hsa-miR-7-1-3p, hsa-miR-378a-3p, hsa-miR-148b-3p, hsa-miR-3175, hsa-miR-1277-5p,
hsa-miR-486-3p, hsa-miR-4472, hsa-miR-6736-5p, hsa-miR-4697-5p, hsa-miR-181b-5p, hsa-miR-4257, hsa-miR-4756-5p, hsa-miR-211-5p, hsa-miR-658, hsa-miR-3126-5p, hsa-miR-510-5p, hsa-miR-7154-3p, hsa-miR-139-5p, hsa-miR-4525, hsa-miR-6770-5p, hsa-miR-548ap-5p, hsa-miR-6842-5p, hsa-miR-223-3p, hsa-miR-3149, hsa-miR-183-5p, hsa-miR-5703, hsa-miR-362-5p, hsa-miR-559, hsa-miR-1914-3p, hsa-miR-6748-5p,
hsa-miR-219a-2-3p, hsa-miR-4724-5p, hsa-miR-6782-5p, hsa-miR-7160-5p, hsa-miR-149-5p, hsa-miR-6834-5p, hsa-miR-141-5p, hsa-miR-3154, hsa-miR-4693-3p, hsa-miR-3127-3p, hsa-miR-4768-3p, hsa-miR-4510, hsa-miR-1266-5p, hsa-miR-1207-5p, hsa-miR-186-5p, hsa-miR-6848-5p, hsa-miR-875-3p, hsa-miR-8054, hsa-miR-4434, hsa-miR-548av-5p, hsa-miR-4728-5p, hsa-miR-3135b, hsa-miR-558, hsa-miR-4533, hsa-miR-3141,
hsa-miR-7113-5p, hsa-miR-216a-5p, hsa-miR-432-5p, hsa-miR-3664-3p, hsa-miR-6516-5p, hsa-miR-646, hsa-miR-548ar-5p, hsa-miR-4428, hsa-miR-6878-5p, hsa-miR-4278, hsa-miR-421, hsa-miR-608, hsa-miR-516a-5p, hsa-miR-766-5p, hsa-miR-361-5p, hsa-miR-6852-5p, hsa-miR-1244, hsa-miR-6846-5p, hsa-miR-548ak, hsa-miR-6499-3p, hsa-miR-1237-5p, hsa-miR-6883-5p, hsa-miR-4695-5p, hsa-miR-760, hsa-miR-25-5p,
hsa-miR-29c-3p, hsa-miR-548l, hsa-miR-548bb-5p, hsa-miR-4732-5p, hsa-miR-431-5p, hsa-miR-4739, hsa-miR-181c-5p, hsa-miR-6133, hsa-miR-6722-5p, hsa-miR-193b-3p, hsa-miR-1321, hsa-miR-3133, hsa-miR-582-5p, hsa-miR-4309, hsa-miR-1245b-3p, hsa-miR-624-5p, hsa-miR-675-3p, hsa-miR-4665-5p, hsa-miR-6086, hsa-miR-5590-5p, hsa-miR-6769b-5p, hsa-let-7b-5p, hsa-miR-185-5p, hsa-miR-6884-5p, hsa-miR-6805-5p,
hsa-miR-6756-3p, hsa-miR-550a-3p, hsa-miR-6875-5p, hsa-miR-6870-5p, hsa-miR-765, hsa-miR-224-5p, hsa-miR-3179, hsa-miR-3915, hsa-miR-6755-3p, hsa-miR-6832-5p, hsa-miR-656-3p, hsa-miR-1911-5p, hsa-miR-135a-5p, hsa-miR-5196-5p, hsa-miR-193a-3p, hsa-miR-4723-5p, hsa-miR-548a-5p, hsa-miR-1262, hsa-miR-6826-3p, hsa-miR-6752-5p, hsa-miR-6784-3p, hsa-miR-6125, hsa-miR-7847-3p, hsa-miR-6825-5p, hsa-miR-4703-3p,
hsa-miR-5584-5p, hsa-miR-2681-3p, hsa-miR-29a-3p, hsa-miR-6511a-5p, hsa-miR-6754-5p, hsa-miR-4749-5p, hsa-miR-548j-5p, hsa-miR-767-5p, hsa-miR-218-5p, hsa-miR-6783-3p, hsa-miR-6894-5p, hsa-miR-101-3p, hsa-miR-924, hsa-miR-591, hsa-miR-3158-5p, hsa-miR-6742-3p, hsa-miR-8085, hsa-miR-1343-3p, hsa-miR-889-3p, hsa-miR-1226-3p, hsa-miR-7154-5p, hsa-miR-6869-5p, hsa-miR-181a-5p, hsa-miR-548p, hsa-miR-502-5p,
hsa-miR-195-5p, hsa-miR-4272, hsa-miR-499b-5p, hsa-miR-148a-5p
